Thoracic Diseases
Homo sapiens, DisGeNET, curated associations

UMLS: C0039978
Class: Disease or Syndrome

Associated genes (4):
- ATRX (ATRX chromatin remodeler): score 0.30; CTD; 1 papers
- ILK (integrin linked kinase): score 0.30; CTD; 1 papers
- THAS (thoracoabdominal syndrome): score 0.30; CTD; 1 papers
- IFT80 (intraflagellar transport 80): score 0.30; CTD; 1 papers
